# AMP transport (GO:0080121)

Organism: Mus musculus
Source: miEAA, GO Annotations indirect mature

microRNAs (9):
mmu-miR-10a-5p mmu-miR-10b-5p mmu-miR-1199-5p mmu-miR-1839-5p mmu-miR-1912-3p mmu-miR-298-5p mmu-miR-339-5p mmu-miR-709 mmu-miR-741-3p
